Organism: Drosophila melanogaster
Source: Alliance of Genome Resources curated wild-type expression

Genes expressed here (3):
- l(1)sc (lethal of scute): (embryonic stage, RNA in situ) PMID:3607875; (embryonic stage, transcript expression) PMID:1709404; 1 more
- neur (neuralized): (embryonic stage 7, RNA in situ) PMID:1717258; (early extended germ band stage, RNA in situ) PMID:1717258; 5 more
- sca (scabrous): (embryonic stage 10, RNA in situ) PMID:1505521; (embryonic stage 11, RNA in situ) PMID:1505521

Structure: epidermoblast
Progenitor of an epidermal cell.
Identifier: FBbt:00004994
Parent terms: is a developing embryonic structure; is a somatic precursor cell; part of epidermis; part of late embryo; part of ventral epidermis primordium
